# protein-fructosamine 3-kinase activity (GO:0102194)

Organism: Homo sapiens
Source: miEAA, GO Annotations indirect mature

microRNAs (66):
hsa-miR-1207-5p hsa-miR-1249-5p hsa-miR-1275 hsa-miR-139-3p hsa-miR-149-3p hsa-miR-184 hsa-miR-1908-5p hsa-miR-1909-3p hsa-miR-211-3p hsa-miR-30c-1-3p hsa-miR-30c-2-3p hsa-miR-3126-5p hsa-miR-3179 hsa-miR-3191-3p hsa-miR-3202 hsa-miR-328-5p hsa-miR-335-5p hsa-miR-4271 hsa-miR-4450 hsa-miR-4525 hsa-miR-4534 hsa-miR-4665-5p hsa-miR-4716-3p hsa-miR-4723-5p hsa-miR-4725-3p
hsa-miR-4747-5p hsa-miR-4763-3p hsa-miR-4787-5p hsa-miR-4802-5p hsa-miR-483-5p hsa-miR-5010-5p hsa-miR-509-3p hsa-miR-5091 hsa-miR-5196-5p hsa-miR-542-5p hsa-miR-5698 hsa-miR-625-5p hsa-miR-6515-5p hsa-miR-6717-5p hsa-miR-6722-3p hsa-miR-6731-5p hsa-miR-6780b-5p hsa-miR-6783-5p hsa-miR-6788-5p hsa-miR-6794-5p hsa-miR-6795-5p hsa-miR-6797-5p hsa-miR-6798-5p hsa-miR-6870-5p hsa-miR-6871-5p
hsa-miR-6875-5p hsa-miR-6878-5p hsa-miR-6885-5p hsa-miR-6887-5p hsa-miR-6894-5p hsa-miR-7109-5p hsa-miR-7111-5p hsa-miR-7154-3p hsa-miR-765 hsa-miR-766-5p hsa-miR-7704 hsa-miR-7845-5p hsa-miR-8082 hsa-miR-8085 hsa-miR-8089 hsa-miR-92b-5p
